# ZNF736 (zinc finger protein 736)

Organism: Homo sapiens
Source: DoRothEA, low-confidence levels D and E
Confidence scale: A (highest, curated) to E (lowest, predicted from motifs or co-expression)

Confidence E, positive mode of regulation (360):
NUP43, SFMBT2, KCTD19, WDR37, SMARCAD1, GPALPP1, N4BP2L2, TBC1D32, ERVK3-1, RPAIN, AGAP4, CRIPAK, ZBED5, TRMT13, MAPKAPK5, MRE11, DNAH1, KCNIP4, PLAG1, METTL17, CEP120, ZNF714, ZNF33A, ZNF345, PSME3IP1,
SLC38A6, MTHFSD, ENOSF1, G2E3, PDE7A, WRN, TTC12, OGA, DCAF8, ALKBH6, PIGB, LNPEP, CNTRL, SLC35E3, TCTN1, MDM4, TNRC6A, CHD6, ZNF839, ATAD5, ZNF518A, ANAPC1, MCM9, C8orf44, MSS51,
UVSSA, TYW5, ZNF440, FAM76B, TENT2, MPHOSPH9, RBM34, OSGEP, MAU2, DDHD1, LETMD1, PIKFYVE, WASHC4, ADAT2, CDK5RAP1, PUS7L, PAN3, CD47, SPPL2B, YTHDC2, CCNT2, ZNF26, FOXJ3, ADAT1, ZNF107,
ZNF708, NEU3, PCF11, MTMR4, EXOC1, FHIP1B, PABIR2, UBXN11, ZMYM2, TTC17, VPS39, GSAP, DUS4L, ATG2B, SETDB2, TARBP1, NKTR, ATR, EXOSC9, SLC12A6, CCDC39, ZNF682, ZNF506, ZDHHC6, DNAJB14,
KRABD5, DOP1A, ZNG1A, RAD18, DDX17, RAD51D, ERCC5, PEX1, SPEF2, TMEM161B, GTF2IRD2, DZANK1, PNN, CCDC191, PSTK, TSSK4, GON4L, CCDC57, RCOR3, RBM45, MBTD1, SAPCD1, PPIP5K2, WDR11, POLI,
ZMYM1, SEPSECS, MED23, CEP43, TRIM38, CHD9, LMLN, XPO4, ZNF91, CPSF6, QTGAL, ZNF461, XPNPEP3, SLC38A9, MKNK1, SAXO2, GIGYF1, ANKRD36, USP49, ZNF675, TAF1, TAF1C, ZDHHC17, MARCHF1, RFX7,
ZNF621, ZNF23, FBXO4, ANAPC4, ZNF681, SP140L, TAS2R5, KNTC1, HNRNPH1, THAP6, MDM2, MTX3, ALG10B, VPS36, ZNF90, SLC25A14, IQCC, PIAS2, GATAD1, MMS22L, BBS4, PPIL3, ZNF793, FUS, PCYOX1L,
B4GALNT2, ZNF717, VPS52, GARIN1A, SETDB1, TMEM209, RELCH, GOLGA6L4, RASA1, HGSNAT, ZNF529, TTC5, CEP44, ZNF236, PPWD1, ZNF257, GOLGA8N, ZNF726, TPP2, MTBP, CCSAP, PRPF3, RBM33, CBR4, ZXDC,
ARHGAP19, GORAB, CASP2, ADAM32, DCAF16, TUBGCP3, ABHD18, TRMT10B, CEP57, TRIM41, DMAP1, COX18, RICTOR, TOPBP1, RBM26, ZNF789, EDRF1, EXOSC10, AGK, TRAPPC13, ERVW-1, POLG2, MON2, LTB4R2, ZNF738,
ZNF707, ZDHHC21, DHX36, FAM111A, CCDC18, RFX3, MYO5A, TNKS, SLX4IP, CD84, C2CD5, UNKL, TRAPPC2, ADD3, FCHSD1, ZC3H11D, ZNF44, MED6, ZNF43, RABL2A, PROX2, PASK, ZFP30, MAN2C1, SLC24A1,
AVL9, TNRC6B, RNF170, MKS1, LRIG2, ZNF678, MOB1B, ELMOD2, GOPC, SPDYE5, ZNF138, ZNF596, ZNF85, ZNF441, BBIP1, HPS4, SRSF10, RFC5, COA1, ZNF721, CARF, INTS2, POC5, NPAT, NEMP1,
ZNF783, MAP3K1, C17orf75, NRDE2, EPM2AIP1, DLEC1, SETD4, STRADA, CCDC14, NHLRC3, NBPF12, ZMYM6, MYSM1, ZFP90, CCDC180, NBPF11, ACBD7, ZNF611, PIGG, BRD9, ZNF100, SPNS1, PMS1, MPPE1, DMTF1,
CLEC2D, SECISBP2, ZNF397, FANCD2, C15orf40, NSUN3, FGFBP3, PARP15, ANAPC2, OGT, CBX5, EXOG, HNRNPA1L2, GTPBP10, ERMARD, ATXN3, MBD4, L2HGDH, DPY19L3, ZNF326, KICS2, WDFY2, ANGEL2, METTL3, ZNF587,
PHIP, FKTN, CENPC, ZKSCAN8, RARS2, ZNF75A, INO80D, SPDYE1, ZNF662, ZNF700, ZGRF1, MIPOL1, MFSD8, C5orf34, NUDT6, ZC3H8, MSH5, ZNF334, WDR88, TRIM66, C12orf76, SREK1, RBM25, EFHC1, ANKRD36B,
NEK3, S100PBP, TASOR, RUFY2, ANKRD44, GNPTAB, ZNF418, MTF2, ZBTB37, ZNF224
